PMC3297581 F6
Homo sapiens, Enrichr library PFOCR Pathways 2023

Study: PMC3297581
Set type: genes read from a pathway figure of a published paper
Resource: https://pfocr.wikipathways.org/

Genes (17):
- CEBPA (CCAAT enhancer binding protein alpha)
- CEBPE (CCAAT enhancer binding protein epsilon)
- ELK3 (ETS transcription factor ELK3)
- ERG (ETS transcription factor ERG)
- FLI1 (Fli-1 proto-oncogene, ETS transcription factor)
- HLF (HLF transcription factor, PAR bZIP family member)
- IRF1 (interferon regulatory factor 1)
- JUN (Jun proto-oncogene, AP-1 transcription factor subunit)
- PPARD (peroxisome proliferator activated receptor delta)
- RARA (retinoic acid receptor alpha)
- REL (REL proto-oncogene, NF-kB subunit)
- RORA (RAR related orphan receptor A)
- RUNX1 (RUNX family transcription factor 1)
- RUNX2 (RUNX family transcription factor 2)
- SMAD1 (SMAD family member 1)
- STAT3 (signal transducer and activator of transcription 3)
- TCF7 (transcription factor 7)
